Fos (Fos proto-oncogene, AP-1 transcription factor subunit) (part 2 of 6)
Mus musculus, UniBind robust binding sites

Method: ChIP-seq peaks with a well-placed motif match, within 1000 bases of a transcription start site; from most of the collection's experiments

Genes with a site, most supported first, continued:
Ttc21a, Gm47097, Tcaim, Praf2, Timp1, Klhl13, Elf4, Mamld1, Fam3a, Ercc6l, P2ry10b, Ctps2, Gm38319, Imp4, Vma22, Fam168b, Lman2l, Tsga10, 1700066M21Rik, 4930558J18Rik, Fam117b, ENSMUSG00000089546, Gm28818, Des, Stk11ip,
Acsl3, Utp14b, Rhbdd1, Gm28100, Ptma, Ugt1a7c, Gm15373, Glrp1, Per2, ENSMUSG00000101791, Gm29427, Rassf5, Adipor1, Klhl12, Gm37935, Kdm5b, Ube2t, Ddx59, 9230116N13Rik, ENSMUSG00000104145, ENSMUSG00000077516, Gm28512, Gm29291, Ier5, Acbd6,
Gm22357, Scyl3, Gm16548, Gm32391, Mpzl1, Gm37904, Gm10522, F11r, Slamf7, Ifi207, Mir6904, 1700023G09Rik, Gm37074, Rgs17, Zc3h12d, Txlnb, ENSMUSG00000111447, Rwdd1, ENSMUSG00000046463, Traf3ip2, Gm16364, Gja1, Sgpl1, Eif4ebp2, Tspan15,
Ddx50, Slc25a16, Sumo3, Gm49325, Ube2g2, Trpm2, Pdxk, Arid3a, Arhgap45, Ndufs7, Klf16, Sirt6, Gm10778, AU041133, Gm4924, Abtb3, Tmpo, Gm17745, Gm48521, ENSMUSG00000111981, Gm19233, Nap1l1, Glipr1, Stac3, Snord59a,
ENSMUSG00000093168, Fam161a, Vrk2, ENSMUSG00000068314, Stk10, Ube2b, Gm12204, Rapgef6, G3bp1, Gm45605, Sack1g, Gas7, Ctc1, Tmem107, Scimp, Prpf8, Lyrm9, Ksr1, Ska2, Prr11, Mir142b, Mir142, Cacna1g, Gm11541, Sp2,
Cwc25, Acly, Stat5b, Vps25, Dusp3, Cfap97d1, Ern1, Gm11714, Psmd12, Mir6932, Amz2, Slc25a19, Wbp2, Tmc6, Tmc8, Chmp6, Fn3krp, Gm26520, Slc66a3, Rsad2, ENSMUSG00000112865, Atxn7l1, Polr1f, 9130015A21Rik, Dnajb9,
Mir5627, Klhl28, Togaram1, ENSMUSG00000114005, Daam1, Snapc1, Ttc9, Gm49654, Nek9, Gm47817, Vipas39, Gm48381, Lyset, Moap1, ENSMUSG00000097081, Inf2, Ighv1-47, ENSMUSG00000094787, Sp4, Akr1c18, Inhba, ENSMUSG00000113440, Btn1a1, Gm11382, Serpinb6a,
Tubb2a, ENSMUSG00000114665, Cage1, Gm34084, Gm47460, Secisbp2, Cltb, Hk3, Cetn3, ENSMUSG00000097793, Gm48575, Gm5086, ENSMUSG00000114282, ENSMUSG00000098836, ENSMUSG00000099323, ENSMUSG00000114775, Hmgcs1, Slc4a7, Comtd1, A430057M04Rik, ENSMUSG00000115523, Psmc6, ENSMUSG00000101797, Gm26225, Ptk2b,
ENSMUSG00000098365, Dok2, Gm49001, Gm41230, Gm48937, 9330188P03Rik, Brix1, Rad1, Ncald, Gm49254, Angpt1, ENSMUSG00000097805, Ebag9, Ccn3, Derl1, Myc, Phf20l1, Gm28069, Myh9, Eif3d, Tef, Ccdc134, Cerk, Chkb, ENSMUSG00000079242,
Gm44502, Twf1, ENSMUSG00000093529, Hdac7, Snora2b, Fmnl3, Tmt1a, Dazap2, ENSMUSG00000097093, Tamalin, A330009N23Rik, Gm37322, Nckap1l, Hmox2, Gm25805, Ciita, Clec16a, Ntan1, ENSMUSG00000099314, Dgcr6, Vps8, Senp2, Rfc4, ENSMUSG00000116733, ENSMUSG00000116793,
Tnk2, Hcls1, Cd80, Cd200r4, Gm15591, Filip1l, Bach1, ENSMUSG00000116582, Scaf8, Serac1, Gtf2h5, ENSMUSG00000116644, Acat3, Pgap6, Mtch1, Pdxk-ps, Zfp952, Zfp563, Rab11b, ENSMUSG00000090952, H2-Q4, ENSMUSG00000079505, 4833427F10Rik, Zfp57, Chaf1a,
Mydgf, Uhrf1, Clpp, C3, Ndufv2, Gm49938, ENSMUSG00000073374, Lbh, Fez2, Srsf7, Ttc39d, ENSMUSG00000117361, Zfp438, ENSMUSG00000117573, Ino80c, Apc, Yipf5, Dcp2, ENSMUSG00000088804, Cep120, ENSMUSG00000086607, Tcof1, Csf1r, Txnl1, Gm50352,
ENSMUSG00000114210, Oacyl, ENSMUSG00000118004, Gm45871, Tcirg1, Ndufv1, Aip, Mir6985, Rbm14, Gm21992, Yif1a, Gm37376, Arl2, Ppp1r14b, Slc15a3, ENSMUSG00000118027, Ms4a12, Ms4a7, ENSMUSG00000100529, Ms4a6d, Gm50276, Zfand5, Pabir1, Fas, Lipa,
Btaf1, Blnk, Slc25a28, Gfra1, Cdnf, Msantd7, Hspa14, ENSMUSG00000087485, Gm37520, 8030442B05Rik, Il1rn, Psd4, Abca2, Sec16a, 0610009E02Rik, Mymk, Phyhd1, Ciz1, Ttc16, Ptrh1, Gm25081, Gm13474, Atf2, Hnrnpa3, Gm24574,
Gm13684, ENSMUSG00000080873, Kbtbd4, Ndufs3, Fjx1, Knl1, Ciao1, Tmem127, ENSMUSG00000103532, ENSMUSG00000082044, Ankef1, Gm11759, Xrn2, Scrt2, Rbck1, Ahcy, ENSMUSG00000109877, Gss, ENSMUSG00000085010, Gm14224, Manbal, Stk4, Pcif1, ENSMUSG00000087684, Aurka,
Cstf1, Nelfcd, ENSMUSG00000084033, Tcea2, Il7, Mir7008, ENSMUSG00000103620, Ppm1l, Gask1b, ENSMUSG00000102191, Tmem154, Glmp, ENSMUSG00000104333, Ubap2l, Gm53012, S100a2, Sprr1a, ENSMUSG00000105708, Bola1, ENSMUSG00000087610, Chd1l, Gm43075, Gdap2, Wdr3, Gm43121,
Ptpn22, Gm43070, Or11i1, Csf1, Gm12500, Psma5, ENSMUSG00000085102, Vav3, Snx7, Gm42994, Larp7, Zgrf1, Gm43351, Ube2d3, 4930539J05Rik, Metap1, Gm43724, Gtf2b, ENSMUSG00000104903, ENSMUSG00000085295, Clvs1, ENSMUSG00000081592, Rusc2, Abca1, Inip,
Prpf4, Cdc26, Rnf183, Brinp1, Gm11228, Tle1, ENSMUSG00000087540, Hacd4, Wincr1, Elavl2, Cc2d1b, Gm12743, Txndc12, Cap1, Iqcc, Laptm5, Atp5if1, Rps6ka1, Sh3bgrl3, Nipal3, Cdc42, Ctnnbip1, Gm24381, Gm16188, Nphp4,
Vwa1, Hgf, Mir671, Galnt11, Ube3c, Mapre3, ENSMUSG00000106229, Emilin1, Zfp512, ENSMUSG00000106950, Fam53a, ENSMUSG00000097271, Gm7882, Gm40304, Tmem156, Rhoh, Gm43772, Limch1, Gm42569, Odaph, Scarb2, Hnrnpd, 5430416N02Rik, ENSMUSG00000098711, ENSMUSG00000098793,
Gm42690, Arhgap24, ENSMUSG00000097877, Idua, Tpst2, Srrd, Hps4, ENSMUSG00000085713, Bicdl1, ENSMUSG00000086847, Slc8b1, Oas3, Gm43069, Tmem116, Arpc3, Kdm2b, ENSMUSG00000106691, Gm42884, ENSMUSG00000072573, Polr2j, Zfp157, Gm42788, Rpa3, Umad1, Gm45062,
Thsd7a, Gm4876, Lsm8, ENSMUSG00000106874, Ptn, 8030453O22Rik, Trbv1, Gm38276, Gpnmb, Hoxa1, Hotairm1, ENSMUSG00000098537, Tax1bp1, Gm43966, Gm44172, Vamp5, Tet3, Timcc, Gm44417, ENSMUSG00000108120, Ccdc174, Gm44712, Eogt, ENSMUSG00000108185, Gm44045,
Gxylt2, ENSMUSG00000108125, Mlf2, Foxm1, Bcl2l14, BC049715, Ptpro, Eps8, Caprin2, Gm44151, ENSMUSG00000085039, Leng8, D030047H15Rik, Gm15931, Kmt5c, Gm45133, Epn1, Gm16184, Smg9, Gm20479, Gmfg, Hcst, Dpy19l3, Zfp719, Klk1b11,
Gm45135, Atf5, ENSMUSG00000074141, Nup62, Gm15545, Gys1, Ruvbl2, Nucb1, AU020206, Aen, Crtc3, Ap3b2, Gm44704, Gm44934, Rab6a, Lrrc51, Or51r1, Trim12c, Trim30c, Arfip2, ENSMUSG00000089847, Gm45799, Nrip3, Ppp4c, Zfp747,
Zfp689, B130055M24Rik, Gm44850, Sec23ip, Acadsb, Ikzf5, Fam53b, Inpp5a, ENSMUSG00000073778, Tnfsf13b, Agpat5, Gm45412, Adam3, Nsd3, ENSMUSG00000110178, Asah1, Ints10, Ndufa13, Tssk6, Yjefn3, Ell, Mpv17l2, Slc35e1, ENSMUSG00000097000, Hmox1,
Gm30329, Tecr, Dnajb1, ENSMUSG00000003812, Prdx2, Thsd8, Junb, Mt2, Gm45774, Gm7418, Ciapin1, Coq9, Cnot1, 4930513N10Rik, Nae1, Ca7, Nfatc3, Vac14, Znrf1, Kars1, Terf2ip, Gm38379, Casp4, Zfp558, Olfm2,
Mir199a-1, ENSMUSG00000111856, Zfp810, Igsf9b, Rpusd4, Sir2l1, Or8g2, Gm48127, Gramd1b, 4930546K05Rik, Tbcel, Hmbs, Vps11, Ift46, ENSMUSG00000111082, Zpr1, ENSMUSG00000099213, Commd4, Kif23, Rab11a, Bnip2, Aqp9, Cgas, Snhg5, Bcl2a1d,
Gm37560, Plscr1, Cep70, Gm38327, Ppm1m, Gmppb, Prss50, Epm2aip1, Rpsa, Snrk, Ccr3, Rpgr, Mir5617, Nap1l2, ENSMUSG00000098262, Tsc22d3, Acsl4, Huwe1, Eif1ax, Tram1, Neurl3, Inpp4a, ENSMUSG00000099576, Gls, ENSMUSG00000089822,
Gm20257, ENSMUSG00000088973, Idh1, Gm28497, Bard1, Cnppd1, Retreg2, Tuba4a, Neu2, Gm38130, ENSMUSG00000088371, Gm28404, Phlpp1, Gm20753, Serpinb12, Serpinb2, Gm37772, Mapkapk2, Ikbke, Adora1, Gm26930, Gm37423, Pla2g4a, Gm5532, Slamf6,
Gm7804, Slamf8, ENSMUSG00000101746, Gm38300, Gm38169, Tlr5, Mtarc2, Nek2, Gm38037, ENSMUSG00000094131, Sertad4, Gm15867, A330023F24Rik, Ulbp1, Fbxo30, LOC139637970, Mir6905, Gm48045, Rev3l, Traf3ip2os1, ENSMUSG00000112212, ENSMUSG00000112843, Fam184a, Man1a, Gm16998,
Gcc2, P4ha1, Rhobtb1, Ank3, Gm48023, Smarcb1, Palm, Cbarp, Gm29093, ENSMUSG00000083808, Dapk3, Hmg20b, Cry1, Gm47669, ENSMUSG00000094523, Atp2b1, ENSMUSG00000112082, Gm34983, Osbpl8, ENSMUSG00000112706, Tspan8, Rap1b, Gm47480, Lemd3, Gm35696,
Spryd4, Stat2, Nf2, Hus1, Fbxo48, Acyp2, Kcnip1, Mat2b, Zfp62, Mrnip, Gm26542, Hnrnph1, Rmnd5b, Mir7671, Ccdc69, Gria1, Gm12258, Wnt9a, Flcn, ENSMUSG00000087249, Med9, Med9os, 4930412M03Rik, Map2k4, Pik3r6,
Myh10, Slc25a35, Nlrp1a, Nlrp1b, Dph1, Tlcd1, Mir7653, Ift20, Tnfaip1, ENSMUSG00000109297, Rnft1, Kat7, Gm11520, ENSMUSG00000085578, 4833417C18Rik, Nfe2l1, Gm22059, Top2a, 4930417O22Rik, Arf2, Dcaf7, Gm11715, Gna13, Abca8b, Map2k6,
Cybc1, ENSMUSG00000113745, Sh3yl1, Acp1, Dus4l, ENSMUSG00000112171, ENSMUSG00000092931, Hdac9, Gm10465, Mipol1, Prps1l3, Atl1, Map4k5, Hspa2, 4930426I24Rik, Fntb, Rdh11, Erh, Slc39a9, Numb, Acot4, ENSMUSG00000113475, ENSMUSG00000113776, Gm47447, Adck1,
Gm5655, Ppp4r3a, D130020L05Rik, Golga5, Ddx24, Papola, Vrk1, ENSMUSG00000103898, Tedc1, Zfp386, Itgb8, Pfkp, H3c1, Trim38, E2f3, Gmds, ENSMUSG00000113965, Serpinb9, Prpf4b, ENSMUSG00000113170, ENSMUSG00000100932, ENSMUSG00000114732, ENSMUSG00000114800, Nedd9, Edn1,
Gm16578, Caml, Cdc14b, Slc71a2, Zfp825, Gm49763, ENSMUSG00000114372, Sv2c, ENSMUSG00000100475, Smim15, Gm15287, Zbtb35, Usp54, Adk, Samd8, Lrmda, Tmem273, ENSMUSG00000021846, Gm37194, Prmt5, Psmb5, Cmtm5, Cbln3, Khnyn, Fdft1,
Gm47074, Extl3, Zc3h13, Tdrd3, ENSMUSG00000088971, Gm34589, Rap2a, Marchf6, Slc25a32, Dcaf13, ENSMUSG00000115230, Emc2, Gm10373, Trps1, Gm22488, Rnf139, Gm49356, Sharpin, Maf1, Adck5, Rbfox2, Gm22107, Ift27, Gm49694, Ankrd54,
Sack1f, Tob2, Aco2, Phf5a, Pacsin2, Samm50, Gm22818, Mir6958, Ccnt1, Ddx23, Gm49437, ENSMUSG00000116506, Gm17349, ENSMUSG00000115938, Rarg, Copz1, Hapstr1, Txndc11, Parn, Arvcf, Gm20615, Gm26569, Tm4sf19, Kalrn, Tbc1d23,
Nsun3, Hspa13, Mir155, App, Synj1, Dop1b, Tfb1m, 1700102H20Rik, 4930452A19Rik, ENSMUSG00000099384, Gm6712, Clcn7, Uqcc4, Unkl, Crebrf, Cuta, Gm50295, Snrpc, Zfp523, Rpl10a, Gm49889, ENSMUSG00000117050, Ccdc167, ENSMUSG00000117434, Gm50240,
Angptl4, ENSMUSG00000092512, AA388235, Tnxb, Dxo, Whr1, Nelfe, Skic2, Csnk2b, Gpank1, Gm16181, ENSMUSG00000092240, ENSMUSG00000092317, Cenpq, Mmut, 1700071M16Rik, Slc29a1, Satb1, Rab5a, Tnfaip8l1, Dus3l, Xdh, Nlrc4, Heatr5b, Gm4832,
Gm20939, ENSMUSG00000092124, Egr1, Ctnna1, Sil1, Gm50149, Snhg4, Pura, Cystm1, Pcdhgc5, Hdac3, Rell2, Gm31019, Trim36, ENSMUSG00000086600, ENSMUSG00000118153, Prrc1, Pdgfrb, Afg3l2, Poli, Rpl21-ps8, Pcx, Efemp2, Cdca5, Zfpl1,
Ppp2r5b, Sf1, ENSMUSG00000079467, Prdx5, Ganab, Ms4a4c, Ms4a6b, Cep78, C130060C02Rik, Gm50277, Anxa1, Rcl1, Marchf5, Cpeb3, R3hcc1l, Got1, Cutc, Cox15, 4933403J19Rik, Mir5114, Cuedc2, Sh3pxd2a, Gsto2, Dusp5, Gm50394,
Dclre1c, Gm28641, ENSMUSG00000080801, Stam, Stamos, Arl5b, Dnajc1, Acbd5, Gm38383, Phpt1, Med22, Rpl7a, Rapgef1, Sh2d3c, Rabepk, Fbxw2, ENSMUSG00000082508, Lypd6, Gm13551, ENSMUSG00000109667, Rapgef4, ENSMUSG00000086546, ENSMUSG00000086813, Agps, Zfp385b,
4930440I19Rik, Gm14463, Ctnnd1, Mtch2, Harbi1, Iftap, Bdnf, ENSMUSG00000085448, Thbs1, Hypk, Slc27a2, Gm14009, Tmem87b, Zc3h6, Gm10762, Il1b, Gpcpd1, AU019990, Mkks, Slx4ip, Gm56450, ENSMUSG00000001768, Gm14120, Cst7, E2f1,
Map1lc3a, Procr, Gm14254, Mmp9, Rnf114, Spata2, Gm11476, A530013C23Rik, Ptpn1, Atp5f1e, Ythdf1, Tpd52l2, Zbtb10, ENSMUSG00000088229, C030034L19Rik, ENSMUSG00000088004, Armc1, Sec62, ENSMUSG00000097786, Bbs12, Gm29741, Gm37854, ENSMUSG00000102715, Gm10293, Gm43472,
Gm42842, Gm26671, P2ry12, Ccnl1, Gm37305, Dclk2, Etv3, Arhgef2, ENSMUSG00000093390, Tpm3, Pip5k1a, Tars2, Ciart, H2ac19, ENSMUSG00000106587, ENSMUSG00000093507, Gm15471, ENSMUSG00000104835, ENSMUSG00000000562, Gm53046, Gnat2, Gm43765, Sec24b, Gm24728, Zranb2,
Cfap418, ENSMUSG00000106355, ENSMUSG00000078772, Fbxl4, ENSMUSG00000082649, Aqp7, Vcp, ENSMUSG00000096974, Rnf38, Fbxo10, Trmo, Zfp189, Mrpl50, Elp1, Abitram, Atp6v1g1, Gm12602, Junos, Alg6, Pgm1, Slc1a7, Faf1, Mknk1, Ctps1, Rragc,
Gm12905, Zc3h12a, Ago1, Tmem200b, Gm12992, Gm50475, Smpdl3b, Rpa2, Tmem222, Gm13006, ENSMUSG00000080806, Usp48, Crocc, Dnajc16, Pramel12, Lzic, Nmnat1, Rere, Park7, A430005L14Rik, ENSMUSG00000096832, ENSMUSG00000105987, Tomm7, ENSMUSG00000095205, Snhg26,
ENSMUSG00000054116, Lmbr1, ENSMUSG00000097561, Mrpl33, Nelfa, Nicol1, Htt, Jakmip1, Gm36017, Arap2, 4930425K10Rik, Dcun1d4, Rufy3, Thap6, Wdfy3, ENSMUSG00000106492, Zfp326, Evi5, Pcgf3, Tmem175, Gak, Crlf2, Pus1, Pitpnb, ENSMUSG00000099219,
Gm27680, ENSMUSG00000104576, Usp30, ENSMUSG00000096243, Acad12, Gm42651, Hcar2, Kmt5a, Ran, C130050O18Rik, Trrap, Mir7039, D5Ertd605e, ENSMUSG00000107098, Hmgb1, Gm43597, D830026I12Rik, Gm42852, Atp6v1f, 2210408F21Rik, Cnot4, Tbxas1, Lrrc61, Gm17034, 2310069B03Rik,
Wbp1, Dguok, Cd207, Gfpt1, Rab43, Cnbp, ENSMUSG00000107798, Nr2c2, Uba3, Foxp1, Gm43947, Tatdn2, Atp2b2, Zfand4, Marchf8, Gm44957, Hnrnpf, Gm44260, Usp5, ENSMUSG00000101191, Clec12a, Clec7a, Gm43982, Gprc5a, Etnk1,
Etfrf1, Cnot3, Lilra6, Leng9, Rpl28, U2af2, ENSMUSG00000087915, Dact3, 9330104G04Rik, Tomm40, Zfp235, Megf8, Egln2, Rab4b, Hipk4, Paf1, Med29, Hpn, Cebpa, Gm45091, Cep89, Faap24, Pop4, Gm28453, Etfb,
Etfbl, Klk1b12-ps, Rps11, Slc6a21, Snrnp70, Mtmr10, Gm45212, Selenos, Gm45081, Mef2a, Gm44738, Abhd2, ENSMUSG00000108387, Ctsc, Tmem126b, Gm15413, Alg8, Gm33882, Lipt2, Folr2, Anapc15, Or52k2, Gm45885, Dchs1, ENSMUSG00000087621,
1110004F10Rik, Xpo6, Sh2b1, Atxn2l, Cdipt, Cdiptos, ENSMUSG00000108760, Itgam, ENSMUSG00000108596, Nps, Fadd, Ank1, Letm2, ENSMUSG00000043794, Msr1, Helt, Gm10033, Sugp1, Mau2, Arrdc2, Rpl18a, Use1, Tpm4, Gm45449, Scoc,
Ddx39a, Lyl1, Cyld, Chd9, Ccl22, Got2, Cmtm3, Rrad, Gm33023, Dpep2, Zfp821, Mlkl, Cmc2, Cenpn, Meak7, Map1lc3b, Arv1, Casp1, Mmp12, Fdx2, Gm49373, Ilf3, Tmed1, Gm48796, 1700063D05Rik,
Bcl9l, Bco2, Il18, 4930550C14Rik, Rab39a, Peak1, Gm36940, Gm5122, ENSMUSG00000111147, ENSMUSG00000111092, Aph1b, Gm22145, Gm37663, Pigb, Pigbos1, Cd109, Gm39384, Gk5, Ip6k2, Gm33460, Exosc7, Zdhhc3, Was, Mospd1, Fam50a,
ENSMUSG00000085314, Gm14902, ENSMUSG00000099287, Tlr13, Gm8199, Vegfd, Plekhb2, Cox5b, Cracdl, Cnot11, Tgfbrap1, AI597479, ENSMUSG00000084817, Osgepl1, Nbeal1, Plekhm3, Gm37931, Slc11a1, Slc16a14, Ugt1a6b, Capn10, Gpr35, St8sia4, Kdsr, Gm28857,
Gm38140, Chit1, Arl8a, Gm4258, ENSMUSG00000102277, Tpr, Odr4, Swt1, Trmt1l, Gm36975, Gm37529, Mir199a-2, Dnm3os, Gorab, Gm18407, Dusp12, Gm26620, Fcgr2b, Ly9, Or10j27, Ifi209, Hlx, Gm32250, Gm48281, Adgb,
ENSMUSG00000097007, Gm48697, Gm48854, Gm48546, Mtfr2, Pde7b, Ncoa7, Mfsd4b3-ps, Snx3, ENSMUSG00000112332, ENSMUSG00000077090, A930033H14Rik, ENSMUSG00000052426, Gm48276, Krtap12-21, Plpp2, ENSMUSG00000090230, Gm40723, Fbxo7, ENSMUSG00000097692, Hal, Gm34921, ENSMUSG00000090665, Gm35722, Csrp2,
Gm33677, Gm38289, Mir6412, Tafa2, Stat6, ENSMUSG00000040195, ENSMUSG00000087163, Gls2, Lif, Mtmr3, Gm11998, ENSMUSG00000092626, Ifi47, Mapk9, Canx, Sec24a, Carinh, Lyrm7, Hint1, Faxdc2, Cnot8, Or2b11, Shmt1, Aldh3a2, Akap10,
Ubb, Pmp22, Cxcl16, Zmynd15, Spag7, C1qbp, Wscd1, Camkk1, 4732414G09Rik, Mir132, Mir212, 1700016P03Rik, Mir22, Crk, Dbil5, Gemin4, Gosr1, Ccl7, Taf15, Acaca, Appbp2, Appbp2os, ENSMUSG00000098943, ENSMUSG00000105025, C030037D09Rik,
Pctp, Abi3, Gngt2, Mrpl45, Casc3, ENSMUSG00000106014, Gm11722, Asxl2, 1110002L01Rik, ENSMUSG00000077830, Pum2, ENSMUSG00000113093, Id2, Rnaseh1, ENSMUSG00000113429, Max, Psen1, Gm47748, Aldh6a1, Lin52, Fos, Galc, Gm47177, ENSMUSG00000114190, Lgmn,
Ifi27, Wars1, Wdr25, B830012L14Rik, Zfp839, ENSMUSG00000094075, ENSMUSG00000088797, Gm48783, Sugct, Gm18131, H4c1, Slc17a4, D130043K22Rik, Uqcrfs1, Dusp22, Fam50b, Tbc1d7, Gm34276, Dtnbp1, Ptpdc1, Nfil3, Mxd3, Dok3, Tut7, ENSMUSG00000114354,
1810034E14Rik, Zfp58, Zfp65, Ell2, ENSMUSG00000114125, Adgrv1, Rps23, Zcchc9, Hmgcr, ENSMUSG00000114414, Srek1, Rnf180, Pelo, Gm10734, Rpp14, Vcl, Ap3m1, Gm47907, Appl1, Tkt, ENSMUSG00000115120, Dph3, Ccser2, Samd4, ENSMUSG00000115100,
Gm49004, 4930447J18Rik, Gm49307, Parp2, Rpph1, Gm4742, Mdp1, 2410022M11Rik, Cryl1, Phf11d, Dock5, Lgi3, Gm48931, Tpt1, Gm4285, 4930432J09Rik, ENSMUSG00000088749, Osmr, Zfr, Drosha, 6030458C11Rik, ENSMUSG00000115204, ENSMUSG00000087836, Fbxo43, ENSMUSG00000115715,
Ywhaz, Zfp706, ENSMUSG00000115547, Lrp12, Zhx2, Gm24041, Zfp572, Peg13, Tigd5, Cyth4, Eif3l, Ddx17, Tnrc6b, Septin3, Pheta2, n-R5s41, Gramd4, ENSMUSG00000086424, Creld2, Alg12, Ncaph2, Cpne8, Tmem117, Rhebl1, Slc4a8,
Krt8, ENSMUSG00000052414, Gpr84, ENSMUSG00000084304, Socs1, Mpv17l, Pdxdc1, Snap29, Pi4ka, Ranbp1, Trmt2a, 2510002D24Rik, Gm28539, Abcc5, Psmd2, Igf2bp2, Pak2, Eaf2, Gm15712, Cd47, Mrpl39, Gm32865, Il10rb, Cbr3, A630089N07Rik,
Dynlt1f, Gm50433, Flywch1, Gm16275, Srrm2, Pgp, Pkd1, Rab40c, Dusp1, Gm50275, Anks1, ENSMUSG00000117171, Mapk14, ENSMUSG00000087693, Pi16, Glo1, Akap8l, Ndufa7, Rps28, ENSMUSG00000092415, ENSMUSG00000083522, Lst1, ENSMUSG00000086867, Abcf1, H2-T24,
Trim39, Tfeb, Mdfi, Gm9191, Mir6977, Lonp1, Rab31, Rab12, Cebpz, Ndufaf7, Ttc7, 4833418N02Rik, Nrxn1, Epc1, Esco1, ENSMUSG00000086287, ENSMUSG00000114511, Hspa9, Pcdh1, ENSMUSG00000103616, Ctxn3, Arhgef37, Gm50368, Seh1l, Gm26910,
Rab27b, Dym, Ier3ip1, ENSMUSG00000117732, Katnal2, Pstpip2, Slc66a2, Nfatc1, Cndp2, Syt12, Lrfn4, Rbm4, ENSMUSG00000098462, Sac3d1, Snx15, Trmt112, Spindoc, ENSMUSG00000099923, Incenp, ENSMUSG00000118100, Gm50324, Fads3, Ms4a4a, Ms4a6c, Gm47242,
Gm50348, Mamdc2, Cd274, Prkg1, Rnls, Gm50257, Exoc6, Entpd1, Gm24400, Sufu, As3mt, Cnnm2, Gm50339, Optn, Camk1d, Upf2, Gm38273, Nsun6, A930004D18Rik, Arhgap21, Gm13375, Mastl, Ndor1, Tmem203, Anapc2,
Ssna1, Notch1, Gm13393, Gm14471, Ntmt1, Swi5, Gm37169, Lrsam1, Gm13522, ENSMUSG00000084938, 4930555B11Rik, Cd302, Scrn3, Cirsr, Dusp19, Ptprj, Phf21a, Accs, Hsd17b12, Cat, A930018P22Rik, Qser1, ENSMUSG00000099470, Rmdn3, Gm14137,
Vps18, Gm28042, Jmjd7, Cdan1, Ppip5k1, Serf2, Spata5l1, Usp8, Mtln, Gm14029, Ddrgk1, Slc4a11, ENSMUSG00000092758, A930019D19Rik, 6820408C15Rik, Zcchc3, Pdrg1, ENSMUSG00000082283, ENSMUSG00000074629, Dhx35, Serinc3, 0610039K10Rik, Ywhab, Slpi, Ube2c,
ENSMUSG00000086453, Gm11461, Arfgef2, Ube2v1, ENSMUSG00000085914, Gm20431, Peds1, Slco4a1, Dido1, Gm8826, Mynn, Phc3, Ccna2, Bbs7, Slc7a11, Elf2, Gm2622, Tsc22d2, Siah2, 4930593A02Rik, Cd1d2, Crabp2, Fdps, ENSMUSG00000105204, Adam15,
Gm24608, Mir7669, ENSMUSG00000104135, Prune1, H2ac21, H2ac18, Gm20634, ENSMUSG00000097041, Bcl9, Cttnbp2nl, Gnai3, Sars1, Gm43669, Gpr88, 1700061I17Rik, Gm4610, Camk2d, Gm43447, ENSMUSG00000105834, Ankrd13c, Gem, Nbn, Sigmar1, Zcchc7, Zbtb5,
ENSMUSG00000086267, Tmem38b, Snx30, Slc31a1, Fkbp15, Orm2, Tmem268, C630043F03Rik, Gm12708, Fggy, Gm37253, Osbpl9, Gm12951, Plk3, Dmap1, Nfyc, Mfsd2a, Oscp1, Trappc3, Ago3, Zmym6, Zfp362, Zcchc17, Snrnp40, Ptafr,
Cnksr1, Mtfr1l, Pithd1, Epha2, ENSMUSG00000093180, Ctrc, Pdpn, Mtor, Ube4b, Mib2, Atad3a, Atad3aos, Fam185a, Ccdc146, 5031425E22Rik, Insig1, Gm26608, Cenpa, Maea, Tmem129, Tacc3, Fam193a, Mrfap1, Gm43181, Cd38,
Gm3519, ENSMUSG00000106808, Dthd1, Klf3, Gm43323, Gm43790, Gm42466, Aasdh, Pf4, Rchy1, Prkg2, Mapk10, Aff1, Sparcl1, Zfp644, Gm28039, Rpl5, Gtpbp6, Ankle2, ENSMUSG00000104970, E130006D01Rik, Tmem119, Gm43336, Mir7028, Mlec,
Rnf10, ENSMUSG00000094377, Gm43637, Rbm19, P2rx7, Psmd9, Pitpnm2, Mphosph9, Mtrfr, Chchd2, Clip2, Orai2, Ift22, Pilra, Nxpe5, Amz1, Gm43378, Slc25a13, Glcci1, Cftr, Akr1b1, Cald1, Tmem140, Nup205, Trim24,
Gm23010, Slc37a3, Dennd11, Snx10, ENSMUSG00000085412, Tigd2, Smarcad1, A430010J10Rik, Immt, Gm44771, Gm43890, ENSMUSG00000072950, Sfxn5, Pcyox1, Gm45140, Gm45217, Prickle2, Frmd4b, Gm33201, Rybp, ENSMUSG00000092625, Zfp9, Clec4a1, Clec4d, C1s1,
Cdca3, Gm43914, Magohb, Gm44958, ENSMUSG00000108196, Gpr19, Wbp11, Smco3, Pik3c2g, Recql, Golt1b, Cmas, ENSMUSG00000072677, Sox5os3, Lmntd1, Pira2-ps1, Lair1, Gm24537, Zfp787, Six5, Ppp1r13l, Lncob1, Pou2f2, Zfp526, Gsk3a,
4732471J01Rik, Ccdc97, Akt2, Map3k10, Map4k1, Eif3k, Ggn, Zfp420, Zfp382, Zfp146, Gm5113, 1700020L13Rik, Gm45096, AW146154, Gm20449, Prmt1, Dkkl1, Cd37, ENSMUSG00000088722, Gm26729, Rlbp1, Fanci, Ap3s2, ENSMUSG00000097699, Blm,
Btbd1, Ccdc90b, Rab30, ENSMUSG00000074024, Atg16l2, Or52i2, Trim30a, Trim30d, ENSMUSG00000081911, Syt17, Gm44652, Igsf6, 3100003L05Rik, ENSMUSG00000108382, Gdpd3, Zfp696, Chst15, Lrrc27, Stk32c, Gm45328, Adgra1, Taldo1, Rplp2, Chid1, Ifitm10,
Syt8, Gm44776, ENSMUSG00000108941, Gm45042, ENSMUSG00000084783, Gm26714, Tm2d2, Gm9951, Gm16192, Cdkn2aip, E030037K01Rik, Spata4, ENSMUSG00000089708, Gm24580, Zfp963, Zfp866, Gm20422, Lsm4, Pik3r2, ENSMUSG00000100691, Mir6769b, Anapc10, Abce1, Yju2b, Calr,
ENSMUSG00000087685, ENSMUSG00000099465, Fbxl8, Sntb2, Nfat5, Psmd7, Aars1, 1700030J22Rik, Plcg2, Gins2, ENSMUSG00000097773, Tcf25, Fsaf1, Gnpat, Rbm34, Casp12, Mmp1a, Mmp27, Fbxl12os, Gm48069, Cdkn2d, Tmem205, Swsap1, Eepd1, Pate1,
Sc5d, Gm47596, Mir5710, Hmg20a, Scamp2, Larp6, ENSMUSG00000088743, Mapk6, 4933433G15Rik, Mlip, Me1, A330041J22Rik, U2surp, Gm28424, Tfdp2, Rnf7, Gm7364, Alas1, Gm33564, Wdr6, Cx3cr1, ENSMUSG00000111792, Gm34425, Gm35454, Lztfl1,
2010315B03Rik, Ppp2r3d, Rbm3, Rbm3os, Mid1ip1, Gm14636, Nkrf, Cul4b, Plac1, Rbmx, ENSMUSG00000105367, Renbp, Vbp1, ENSMUSG00000077743, Sms, Ap1s2, Pir, Gm29520, Mybl1, Vcpip1, Gm39590, Sgk3, Terf1, Kansl3, Creg2,
Gm37347, Il1rl2, Pou3f3, ENSMUSG00000060424, Gm20646, Poglut2, Bivm, Wdr75, Gm29453, Fzd7, ENSMUSG00000103822, Nrp2, ENSMUSG00000100437, ENSMUSG00000093155, Cyp27a1, Scg2, Agfg1, ENSMUSG00000093782, Armc9, Dnajb3, Gm36970, Gm37084, Ctse, Lgr6, Elf3,
Shisa4, Csrp1, Tmem9, Gm37552, ENSMUSG00000104509, Gm24086, ENSMUSG00000097448, Gm28501, Nek7, Gm15479, Arpc5, Rgl1, Qsox1, Cop1, Gm37115, Rabgap1l, ENSMUSG00000103383, Rcsd1, ENSMUSG00000104194, ENSMUSG00000103983, Alyref2, ENSMUSG00000094668, Pea15a, Rgs7, Fh1,
Gm37033, Srp9, Dusp10, 1700056E22Rik, Gm38161, Utp25, Gm16897, Esr1, Gm48614, Gm20655, ENSMUSG00000097012, Gm47787, Rps12, Gm23130, Epb41l2, Hint3, Tube1, Fam229b, Qrsl1, Rtn4ip1, Gm35154, Gm48053, Unc5b, Gm36750, Ddx21,
Gm47257, Gstt2, Prmt2, Pcbp3, Slc19a1, ENSMUSG00000112842, Gm48495, Apba3, Celf5, Slc41a2, Tcp11l2, Lta4h, Gm36283, Thap2, Helb, Gm48878, Gm47582, Avil, Gm52965, Timeless, Cs, Bloc1s1, Gm11944, Smtn, Zmat5,
Uqcr10, Thoc5, Gas2l1, Ddx56, Ogdh, Gm22123, ENSMUSG00000085091, Etaa1, ENSMUSG00000086468, Rab1a, B3gnt2, ENSMUSG00000085665, Gm12107, Rhbdf1, Lcp2, Dock2, ENSMUSG00000085090, ENSMUSG00000045877, Ublcp1, Clint1, Fndc9, Mgat4b, Rufy1, Ppp2ca, Vdac1,
9530068E07Rik, Uqcrq, Pdlim4, Cdc42se2, Zfp39, ENSMUSG00000086063, Cops3, Gid4, Atpaf2, Usp22, Rps13-ps5, Mapk7, Trpv2, ENSMUSG00000085532, Elac2, Pfas, 2810408A11Rik, Neurl4, Gps2, Bacc1, Pelp1, Slc25a11, Rnf167, Med31, 4930563E22Rik,
Ovca2, Abr, Nsrp1, Mir423, Fam222b, ENSMUSG00000085941, Rab11fip4os1, Adap2os, Gm17268, Ccl12, ENSMUSG00000083161, Slfnlnc, Brip1os, Trim25, Gm11521, ENSMUSG00000087117, Tbkbp1, Kpnb1, Coasy, Cntd1, Becn1, Nbr1, Brca1, Kansl1, Cdc27,
Myl4, ENSMUSG00000082706, Mettl2, Gm11696, Gm15642, Arsg, Slc16a6, Sstr2, Dnai2, Cd300ld3, Jpt1, Sphkos, Sec14l1, Cbx8, Gaa, Tepsin, Ndufaf8, Mrpl12, Hmga1b, Nbas, Rrm2, Gm25408, Cog5, Arl4a, ENSMUSG00000112412,
Slc25a21, Mia2, ENSMUSG00000112950, Syne2, Plekhg3, Gm47681, Gm3791, Fam161b, Coq6, Rnf113a2, Gm48709, 4732487G21Rik, Gm47439, 1700064M15Rik, Rps6ka5, Dglucy, Syne3, Hsp90aa1, Gm48632, Mark3, 2810029C07Rik, Ighv8-6, Ighv8-13, ENSMUSG00000106599, Net1,
Gtpbp4, Mtr, H2ac14-ps, H2bc14, Gm11292, Vmn1r210, H3c8, ENSMUSG00000105109, H4c6, H1f2, Serpinb9b, 1110046J04Rik, Ripk1, Gm47150, Cap2, ENSMUSG00000114752, Fam8a1, Nhlrc1, Zfp169, ENSMUSG00000053181, ENSMUSG00000097375, Spock1, Gm34354, Gm46419, Gm47417,
Ercc6l2, Prxl2c, Gm47469, Nr2f1os, Mef2c, ENSMUSG00000050334, ENSMUSG00000113631, Poc5, Gm35215, Naip1, Kdg4, Ercc8, Ndufaf2, Plk2, Gpbp1, Ncf2-rs, Cep15, Gm49355, Rtraf, Anxa7, Dennd6a, Erc2, Dcp1a, Wapl, ENSMUSG00000115007,
Gm37257, Gch1, Osgep, Apex1, Abhd4, Mir686, Homez, ENSMUSG00000072492, Phf11b, Kpna3, Spryd7, Gm37820, Mir6539, Med4, Lcp1, Mir759, ENSMUSG00000097927, Mir5130, Kctd12, Gm36107, Cdh9, Cdh10, Retreg1, Gm6330, ENSMUSG00000115554,
Rida, Pop1, ENSMUSG00000115009, Zhx1, Gm29394, Gm7708, Gm2682, Sla, St3gal1, Zfat, Chrac1, Zc3h3, Ccdc166, ENSMUSG00000088128, Hgh1, Mroh1, Zftraf1, Lrrc24, Apol7a, Rac2, Gm49552, Gtpbp1, Poldip3, Rnu12, ENSMUSG00000089680,
Lmf2, Tuba1a, Gm49450, ENSMUSG00000037438, Sp1, Pcbp2, ENSMUSG00000005983, Ift38, Dnaja3, Abat, Gm49960, Snn, Marf1, Prkdc, Mcm4, Tmem191, Lztr1, B3gnt5, A930003A15Rik, ENSMUSG00000099233, Gm49598, Abcf3, Gm15760, Gm32312, Tfrc,
Ccdc14, Gsk3b, Tmem39a, B4galt4, Usf3, Spice1, Cblb, Alcam, Nxpe3, Rpl24, Gm28037, 1700022E09Rik, Zfp654, Cggbp1, Vgll3, Tiam1, Gm15965, A930006K02Rik, Gm49625, Tulp4, Airn, Mrpl18, Tcp1, Nherf2, Hagh,
Fahd1, Pigq, Cdkn1a, Tbc1d22b, Tmem217, Tmem217b, Gm28052, Zfp799, Stk19-ps1, C2, Gm20547, Hspa1l, Hspa1a, Atp6v1g2, Nfkbil1, Polr1has, Polr1h, ENSMUSG00000092556, Tnfrsf21, Lrrc73, Dnph1, Mrpl2, Klc4, Mea1, Klhdc3,
AI661453, Cimip3, Frs3, Gm21981, Gpatch11, Slc8a1, ENSMUSG00000117582, ENSMUSG00000092097, Usp14, Snrpd1, Gm15328, Rnf138, Garem1, Slc25a46, Ammecr1l, Sft2d3, ENSMUSG00000097363, Map3k2, Prob1, Ankhd1, Hars1, Hars2, Sh3rf2, Tcerg1, Ap3s1
